Organism: Homo sapiens
Source: Probes & Drugs

Targets (11):
- KDM4E (lysine demethylase 4E): biochemical pActivity 4.55
- CYP2C9 (cytochrome P450 family 2 subfamily C member 9): biochemical pActivity 5.7
- RAB9A (RAB9A, member RAS oncogene family): biochemical pActivity 5.19
- CYP3A4 (cytochrome P450 family 3 subfamily A member 4): biochemical pActivity 6.1
- PTPN11 (protein tyrosine phosphatase non-receptor type 11): biochemical pActivity 5.2
- NPSR1 (neuropeptide S receptor 1): biochemical pActivity 7.3
- NFO: biochemical pActivity 4.45
- ALDH1A1 (aldehyde dehydrogenase 1 family member A1): biochemical pActivity 4.55
- CHRM1 (cholinergic receptor muscarinic 1): biochemical pActivity 4.6
- MAPT (microtubule associated protein tau): biochemical pActivity 4.85
- HTR6 (5-hydroxytryptamine receptor 6): antagonist; biochemical pActivity 7.6; cellular pActivity 7.32

Compound: Ro 04-6790
